Gene set: PMC2689781__F7
Species: Homo sapiens
Database: Harmonizome dataset PFOCR Pathway Figure Associations 2024
Description: Grade-dependent Proteomics Characterization of Kidney Cancer (Pathway Figure Optical Character Recognition, )
Study: PMC2689781
Link: https://pfocr.wikipathways.org/figures/PMC2689781__F7.html
Set type: pathway
Association: protein-pathway associations extracted from figures in published literature
Measurement: association by literature curation

Genes (12):
- ENO2 (enolase 2)
- SUCLG2 (succinate-CoA ligase GDP-forming subunit beta)
- ALDOA (aldolase, fructose-bisphosphate A)
- ALDOB (aldolase, fructose-bisphosphate B)
- FBP1 (fructose-bisphosphatase 1)
- ENO1 (enolase 1)
- ADH1C (alcohol dehydrogenase 1C (class I), gamma polypeptide)
- DLD (dihydrolipoamide dehydrogenase)
- GPI (glucose-6-phosphate isomerase)
- ALDOC (aldolase, fructose-bisphosphate C)
- PFKP (phosphofructokinase, platelet)
- PCK2 (phosphoenolpyruvate carboxykinase 2, mitochondrial)
